middle orbital bristle
Drosophila melanogaster, FlyBase phenotype annotations (phenotypic class, or the anatomical structure affected)

Medial orbital bristle that points posteriorly.

Identifier: FBbt:00004118
Synonyms: anterior reclinate orbital bristle
Parent terms: is a orbital bristle

Genes whose perturbation gives this phenotype (4):
- sc (scute): sc<3B> PMID:2558282; sc<6>; sc<1> PMID:2558282; 3 more
- dwg (deformed wings): dwg<7> PMID:4624778
- Fas2 (Fasciclin 2): Fas2<EB112> PMID:7479828
- Zw10 (Zeste-white 10): Zw10<4> PMID:4631596; Zw10<5> PMID:4631596
